Organism: Homo sapiens
Source: Human Phenotype Ontology gene annotations

Genes with this phenotype in their diseases (2):
- ATP2A2 (ATPase sarcoplasmic/endoplasmic reticulum Ca2+ transporting 2): Darier disease (ORPHA:218, frequent)
- DKC1 (dyskerin pseudouridine synthase 1): dyskeratosis congenita, X-linked (OMIM:305000)

Phenotype: Anal mucosal leukoplakia
Leukoplakia is a precancerous dermatosis of mucous membranes analogous Leukoplakia is basically a chronic inflammatory hypertrophy in which anaplasia and malignant dyskeratosis may develop and subsequently advance to an invasive squamous cell cancer. The clinical diagnosis of primary anal leukoplakia is indicated by single or multiple slightly raised,irregular, marginated, grayish-white keratinized' patches in the anal canal. Tissue biopsy is necessary for confirmation.
Identifier: HP:0005212
Parent terms: is a Anal neoplasm
